Organism: Homo sapiens
Source: CellMarker 2.0
Tissue: Lung
Condition: Lung Adenocarcinoma

Marker genes (3):
- CAPS (calcyphosine): experiment (PMID 33144684, 34663877)
- FOXJ1 (forkhead box J1): experiment (PMID 33144684, 34663877)
- TMEM190 (transmembrane protein 190): experiment (PMID 34663877)

Cell type: Ciliated cell, Lung, Lung Adenocarcinoma
Cell Ontology: CL:0000064
Papers: Single-cell RNA sequencing reveals heterogeneous tumor and immune cell populations in early-stage lung adenocarcinomas harboring EGFR mutations. Oncogene 2020 (PMID 33144684) | Single-cell RNA sequencing reveals distinct tumor microenvironmental patterns in lung adenocarcinoma. Oncogene 2021 (PMID 34663877)
